Organism: Homo sapiens
Source: Harmonizome dataset Pathway Commons Protein-Protein Interactions
Set type: interacting protein
Association: protein-protein associations from low-throughput or high-throughput protein-protein interaction data
Measurement: association by data aggregation

Genes (100):
AKT1, AKT2, AKT3, APC, ARHGEF2, AXIN1, CCNB1, CCNB2, CCNG2, CCT2, CCT3, CCT4, CCT5, CCT6A, CCT7, CCT8, CDK1, CEP43, CHEK2, CTNNB1, CTTNBP2, CTTNBP2NL, DZIP1, ESPL1, FRAT1,
FRAT2, HNF4A, IER3, IGBP1, KSR1, MAPK1, MOB4, PDPK1, PPFIA1, PPFIA2, PPFIA3, PPME1, PPP2CA, PPP2R1A, PPP2R1B, PPP2R2A, PPP2R2D, PPP2R3B, PPP2R5A, PPP2R5C, PPP2R5D, PPP2R5E, PSMA1, PSMA2, PSMA3,
PSMA4, PSMA5, PSMA6, PSMA7, PSMA8, PSMB1, PSMB10, PSMB2, PSMB3, PSMB4, PSMB5, PSMB6, PSMB7, PSMB8, PSMB9, PSMC1, PSMC2, PSMC3, PSMC4, PSMC5, PSMC6, PSMD1, PSMD10, PSMD11, PSMD12,
PSMD13, PSMD14, PSMD2, PSMD3, PSMD4, PSMD5, PSMD6, PSMD7, PSMD8, PSMD9, PSME1, PSME2, PSME3, PSME4, PSMF1, PTPA, RAF1, SGO1, SLMAP, STAG2, STRIP1, STRN, STRN3, STRN4, TCP1

Set: PPP2R5B
protein phosphatase 2, regulatory subunit B', beta. The product of this gene belongs to the phosphatase 2A regulatory subunit B family. Protein phosphatase 2A is one of the four major Ser/Thr phosphatases, and it is implicated in the negative control of cell growth and division. It consists of a common heteromeric core enzyme, which is composed of a catalytic subunit and a constant regulatory subunit, that associates with a variety of regulatory subunits. The B regulatory subunit might modulate substrate selectivity and catalytic activity. This gene encodes a beta isoform of the regulatory subunit B56 subfamily. [provided by RefSeq, Jul 2008] (NCBI Entrez Gene Database, 5526)
Link: http://www.ncbi.nlm.nih.gov/gene/5526
